# ZNF322 (zinc finger protein 322)

Organism: Homo sapiens
Source: ChEA3 tissue library, colon
Content: genes co-expressed with the factor in samples of this tissue

Co-expressed genes (300):
RP11-98J23.2 GS1-259H13.13 TCP10L IFNWP19 ZRANB1 C1QTNF3-AMACR SLC30A5 DUXAP8 ZFP90 OR2C3 CASP8AP2 AC000095.12 FAM91A1 NBEAP3 PRIM2 PARG PPP2R2D SCAMP1 SKOR1 HAPSTR1 RP11-96C23.11 AL450992.6 RP11-481A20.10 SMURF2P1 SLC25A52
FAM187A FAM91A3P TBC1D26 TEX21P PARGP1 CTD-2547E10.6 RP11-453E17.3 COQ10A CCDC150P1 RP13-33H18.1 RP11-1415C14.4 BMS1P3 BEND3P3 CDC14B RP11-307N16.6 CSNK1G1 RP11-402G3.3 ANKRD18EP SPTLC1P1 RP11-50E11.2 NUDT3 LRRC8B RP11-146B14.1 RP11-1280N14.3 GPR61
FAM182B BRI3BP NFATC3 CERS6 FBP2 CFAP47 AC093724.2 UBE2Q2P2 RIOX1 ALG10 LINC00674 RP11-702H23.2 ALX3 RP11-553K23.2 CSNK1A1 AF011889.5 LDHAL6B TBC1D14 PTENP1 BMS1P4 TAOK1 NBPF1 CTD-2666L21.1 BP-21264C1.1 RP11-632K20.2
YTHDF3 IMPA1P1 AKAP17BP BMS1P22 RP11-894J14.5 BMS1P2 RP11-100G15.12 GJA9 AC010547.9 FBXL13 OR6E1P DCP1A PTCHD3P1 CCDC192 SORD2P SERGEF ZNF174 LINC03124 AP002884.2 STRIP1 PDPK2P BMS1P7 TEX12 TDH CTC-250P20.2
TUBBP5 RPL13P6 RP5-1021I20.4 RP11-55J15.2 TSTD3P SPDYE1 NUPR2 CSNK1A1P1 RP11-508N22.9 AC005779.2 ZNF518A NBPF12 KLRA1P RP11-231C14.6 CR848007.2 JAKMIP3 ZNF705A KIF27 RCL1 KIF28P ENPP7P1 ANKRD18CP HMGB1P35 RP11-206L10.8 FBXW10B
PKD1L3 MRPL35P3 RFPL1 MRPS6P2 KCNK4 AC009120.3 RAB28P5 OBI1 DFFBP1 LA16C-60H5.7 RP5-875O13.6 SPINK7 ST3GAL1P1 RP11-1277A3.2 RP11-113D6.10 CSPG4P11 AC243587.1 HMGN2P5 ENPP7P4 RP11-74M13.5 PRSS51 RP11-266K4.1 RP11-23J9.7 RP4-614O4.11 THAP9
RP11-403I13.4 XX-FW81066F1.2 TAS2R12P RP11-214K3.25 BPIFB9P CTD-2313N18.7 RP11-1396O13.1 OR8T1P HMGN2P38 VPS11 MIPEPP3 ERLEC1P1 PGBD4P3 PDZK1P1 WDR89 AC007272.3 RP11-113C12.4 ZNF410 MED28P7 HMGN2P35 HSFY2 H1-12P RP11-885B4.2 UHRF2P1 GPR79P
RP11-64D22.5 OR5BK1P RP3-511B24.5 RP11-84A14.6 RP11-119D9.4 ZNF839P1 ACOT6 FAM25BP AC016582.2 DGCR5 RP11-369J21.13 TTC36 AC130709.1 IFITM4P RP11-403I13.9 AC004381.8 RP11-690I21.3 OR52H2P DEFB109A BP-2171C21.2 CTC-295J13.3 RP11-262H14.11 RP13-210D15.9 NBPF5P RP11-343C2.9
LRRC37BP1 RP11-303G3.6 ULK4P2 GNRHR PFN1P3 PPP1R2P1 RP11-330M2.4 DEFB131A ENPP7P7 RPSAP41 RP11-382B18.5 RP13-210D15.4 BP-2189O9.2 DEFB109D DEFB109B AP005242.1 PFN1P6 RP5-937E21.8 GIMD1 MOXD2P PARP4P3 RP11-1221G12.2 RP11-481L19.3 RP11-346J10.2 RP11-458D21.5
HMGN2P47 RP11-340E6.1 RP11-481L19.2 RP11-157L3.6 STX6 CTD-2207L17.1 ADAM20P1 CEP164P1 PTP4A1P6 ENPP7P2 DASS-23B5.1 OR2A1 FAM25G RP11-402G3.5 RP11-141C7.5 ENPP7P3 UOX RP3-465N24.5 CYP4A26P CEACAM20 RP1-172N19.1 CLDN34 GLUD1P6 CTXN2 AC025263.3
AC018804.6 ATE1OSP RP11-727A23.8 TRIM26BP TUBA3D OR52V1P C5orf67 AC007283.4 AC010642.2 ABCB1 AC131097.4 AGAP5 TRGV1 SPDYE18 RBMY2EP OR7E13P PPP1R2P2 AC055876.1 RP11-15B24.3 MGAM2 RP11-474N8.9 FAM25A HCG22 AC007875.2 AC090958.5
CCDC179 AC213203.1 RP11-404P21.9 CH17-478G19.2 RPL23AP64 TMED11P AC144568.4 RP11-69H7.2 RP11-433C9.3 RP11-23J9.6 CDIPTOSP AC007228.8 ZNF883 GRIFIN PZP2P SNX18P26 PFN1P4 RP11-204M4.2 RP11-755J8.1 OR5AH1P PPP4R2 CTC-459F4.6 GUSBP4 ANTXRLP1 CSPG4P10
